meiotic sister chromatid cohesion
Homo sapiens, Harmonizome dataset GO Biological Process Annotations 2025

The cell cycle process in which sister chromatids of a replicated chromosome are joined along the entire length of the chromosome during meiosis. (Gene Ontology, GO_0051177)

Link: http://amigo.geneontology.org/amigo/term/GO:0051177
Set type: biological process
Association: gene-biological process associations from curated gene annotations
Measurement: association by literature curation

Genes (15):
BUB1, BUB1B, HORMAD1, HORMAD2, MEIKIN, PPP2R1A, PPP2R1B, PPP2R5C, PPP2R5D, RAD21, REC8, SGO2, SMC1A, SMC3, STAG3
